# GUUGCCU

Organism: Homo sapiens
Source: miEAA, miRBase Seed family mature

microRNAs (1):
- hsa-miR-4423-5p
